Organism: Homo sapiens
Source: Enrichr library MAGMA Drugs and Diseases
Set type: genes mapped to variants associated with a trait
Resource: https://github.com/nybell/drugsets/tree/main/DATA/GENESETS

Genes (43):
- ABCB1 (ATP binding cassette subfamily B member 1)
- ABCG2 (ATP binding cassette subfamily G member 2 (JR blood group))
- BAP1 (BRCA1 associated deubiquitinase 1)
- CA9 (carbonic anhydrase 9)
- CSF1R (colony stimulating factor 1 receptor)
- CXCL8 (C-X-C motif chemokine ligand 8)
- CYP3A4 (cytochrome P450 family 3 subfamily A member 4)
- CYP3A5 (cytochrome P450 family 3 subfamily A member 5)
- EGFR (epidermal growth factor receptor)
- ERBB2 (erb-b2 receptor tyrosine kinase 2)
- EWSR1 (EWS RNA binding protein 1)
- FGFR1 (fibroblast growth factor receptor 1)
- FGFR2 (fibroblast growth factor receptor 2)
- FLT1 (fms related receptor tyrosine kinase 1)
- FLT3 (fms related receptor tyrosine kinase 3)
- FLT4 (fms related receptor tyrosine kinase 4)
- HIF1A (hypoxia inducible factor 1 subunit alpha)
- HMOX1 (heme oxygenase 1)
- IL13 (interleukin 13)
- KDM5C (lysine demethylase 5C)
- KDR (kinase insert domain receptor)
- KIT (KIT proto-oncogene, receptor tyrosine kinase)
- KRAS (KRas proto-oncogene, GTPase)
- MKI67 (marker of proliferation Ki-67)
- NOS3 (nitric oxide synthase 3)
- NR1I2 (nuclear receptor subfamily 1 group I member 2)
- NR1I3 (nuclear receptor subfamily 1 group I member 3)
- PBRM1 (polybromo 1)
- PDGFA (platelet derived growth factor subunit A)
- PDGFB (platelet derived growth factor subunit B)
- PDGFC (platelet derived growth factor C)
- PDGFD (platelet derived growth factor D)
- PDGFRA (platelet derived growth factor receptor alpha)
- PDGFRB (platelet derived growth factor receptor beta)
- POR (cytochrome p450 oxidoreductase)
- PTPN12 (protein tyrosine phosphatase non-receptor type 12)
- PTPRB (protein tyrosine phosphatase receptor type B)
- RET (ret proto-oncogene)
- SLCO1B3 (solute carrier organic anion transporter family member 1B3)
- VEGFA (vascular endothelial growth factor A)
- VEGFC (vascular endothelial growth factor C)
- VHL (von Hippel-Lindau tumor suppressor)
- YES1 (YES proto-oncogene 1, Src family tyrosine kinase)

Gene list: Sunitinib
